regulation of single strand break repair
Rattus norvegicus, Gene Ontology annotations

Any process that modulates the frequency, rate or extent of single strand break repair.

Identifier: GO:1903516
Parent terms: is a regulation of DNA repair
Regulates: regulates single strand break repair
Child terms with annotated genes: positive regulation of single strand break repair (1)
Aspect: biological process
Evidence codes: ISO sequence orthology

Genes annotated directly (1):
- Parp1 (poly (ADP-ribose) polymerase 1): acts upstream of or within, ISO

Further genes annotated to more specific terms (1):
Whr1
